microRNA set: GO0051016 barbed end actin filament capping
Species: Homo sapiens
Database: miEAA, miRWalk GO mature

microRNAs (16):
- hsa-miR-30a-5p
- hsa-miR-26b-5p
- hsa-miR-1-3p
- hsa-miR-335-5p
- hsa-miR-107
- hsa-miR-193b-3p
- hsa-miR-126-3p
- hsa-miR-1301-3p
- hsa-miR-484
- hsa-miR-30c-5p
- hsa-miR-155-5p
- hsa-miR-24-3p
- hsa-miR-34a-5p
- hsa-let-7b-5p
- hsa-miR-221-3p
- hsa-miR-124-3p
